microRNA set: mir-2110
Species: Homo sapiens
Database: miEAA, miRBase Family precursor

microRNAs (1):
- hsa-mir-2110
